# aortic valve stenosis

Organism: Mus musculus (genes given as human orthologs)
Source: Harmonizome dataset MPO Gene-Phenotype Associations
Set type: phenotype
Association: gene-phenotype associations from phenotyping studies of knockout mice
Measurement: association by various assays depending on phenotype

An aortic valve disease that has_physical_basis_in incomplete opening of the aortic valve. (Human Disease Ontology, DOID_1712)

Genes (12):
KLF3 NKX2-5 INVS PHC1 PLCE1 HOXA3 WRN SOS1 HBEGF ADAM19 ACKR3 MUS81

Link: http://www.informatics.jax.org/searches/Phat.cgi?id=MP:0006117
